# eosinophil, bone marrow

Organism: Homo sapiens
Source: Human Reference Atlas ASCT+B tables
Organ: bone marrow

Gene markers (7):
CLC, CPA3, GATA2, HDC, HPGDS, IL5RA, MS4A3

Protein markers (4):
CCR3+ CD123+ CD125+ FcER1A+

Located in: Bone marrow
